Organism: Mus musculus
Source: PathWhiz, Enrichment Map gene sets
Note: members projected from human orthologs

Genes (25):
- Grin2a (glutamate receptor, ionotropic, NMDA2A (epsilon 1))
- Pcsk2 (proprotein convertase subtilisin/kexin type 2)
- Cacnb1 (calcium channel, voltage-dependent, beta 1 subunit)
- Atp1b2 (ATPase, Na+/K+ transporting, beta 2 polypeptide)
- Htr1a (5-hydroxytryptamine (serotonin) receptor 1A)
- Atp1a3 (ATPase, Na+/K+ transporting, alpha 3 polypeptide)
- Atp1a2 (ATPase, Na+/K+ transporting, alpha 2 polypeptide)
- Cacna1a (calcium channel, voltage-dependent, P/Q type, alpha 1A subunit)
- Slc6a2 (solute carrier family 6 (neurotransmitter transporter, noradrenalin), member 2)
- Drd1 (dopamine receptor D1)
- Grin1 (glutamate receptor, ionotropic, NMDA1 (zeta 1))
- Atp1b1 (ATPase, Na+/K+ transporting, beta 1 polypeptide)
- Slc6a3 (solute carrier family 6 (neurotransmitter transporter, dopamine), member 3)
- Oprm1 (opioid receptor, mu 1)
- Atp1b3 (ATPase, Na+/K+ transporting, beta 3 polypeptide)
- Pomc (pro-opiomelanocortin-alpha)
- Scn10a (sodium channel, voltage-gated, type X, alpha)
- Chrnb2 (cholinergic receptor nicotinic beta 2 subunit)
- Kcnd2 (potassium voltage-gated channel, Shal-related family, member 2)
- Adra1a (adrenergic receptor, alpha 1a)
- Slc6a4 (solute carrier family 6 (neurotransmitter transporter, serotonin), member 4)
- Chrna4 (cholinergic receptor, nicotinic, alpha polypeptide 4)
- Atp1a1 (ATPase, Na+/K+ transporting, alpha 1 polypeptide)
- Cacna2d2 (calcium channel, voltage-dependent, alpha 2/delta subunit 2)
- Scn1b (sodium channel, voltage-gated, type I, beta)

Pathway: Naltrexone Action Pathway
Identifier: PW000664
